Organism: Danio rerio
Source: Gene Ontology annotations
Aspect: molecular function
Evidence codes: IEA electronic annotation; ISS sequence or structural similarity

Genes annotated directly (1):
- sirt2 (sirtuin 2 (silent mating type information regulation 2, homolog) 2 (S. cerevisiae)): enables, ISS; IEA

GO term: NAD-dependent protein demyristoylase activity
Catalysis of the reaction: N6-tetradecanoyl-L-lysyl-[protein] + NAD+ + H2O = tetradecanoyl-ADP-D-ribose + L-lysyl-[protein] + nicotinamide.
Identifier: GO:0140773
Parent terms: is a acyltransferase activity, transferring groups other than amino-acyl groups
